# P-type potassium transmembrane transporter activity

Organism: Schizosaccharomyces pombe
Source: Gene Ontology annotations
Aspect: molecular function
Evidence codes: IBA biological aspect of ancestor; IDA direct assay

Enables the transfer of a solute or solutes from one side of a membrane to the other according to the reaction: ATP + H2O + K+(out) = ADP + phosphate + K+(in).

Genes annotated directly (1):
- cta3 (P-type calcium transport ATPase Cta3): enables, IDA PMID:11932440; IBA

Identifier: GO:0008556
Synonyms: ATP-dependent potassium transmembrane transporter activity; K+-transporting ATPase activity; potassium transmembrane transporter activity, phosphorylative mechanism; potassium transporting ATPase activity; potassium-transporting ATPase activity; potassium-uptake-ATPase activity
Parent terms: is a potassium ion transmembrane transporter activity; is a P-type ion transporter activity; is a ATPase-coupled monoatomic cation transmembrane transporter activity
Child terms with annotated genes: P-type potassium:proton transporter activity (1)
